Organism: Macaca mulatta
Source: Gene Ontology annotations
Aspect: biological process
Evidence codes: IBA biological aspect of ancestor

Genes annotated directly (1):
- GCM1 (glial cells missing transcription factor 1): involved in, IBA

Further genes annotated to more specific terms (4):
E2F7, E2F8, PLK4, SOX15

GO term: cell differentiation involved in embryonic placenta development
The process in which a relatively unspecialized cell acquires specialized features of the embryonic placenta.
Identifier: GO:0060706
Parent terms: is a developmental process involved in reproduction; is a cell differentiation; part of embryonic placenta development
Child terms with annotated genes: trophoblast giant cell differentiation (4)
